# ATP6V0E2

Organism: Homo sapiens
Source: Harmonizome dataset Pathway Commons Protein-Protein Interactions
Set type: interacting protein
Association: protein-protein associations from low-throughput or high-throughput protein-protein interaction data
Measurement: association by data aggregation

ATPase, H+ transporting V0 subunit e2. Multisubunit vacuolar-type proton pumps, or H(+)-ATPases, acidify various intracellular compartments, such as vacuoles, clathrin-coated and synaptic vesicles, endosomes, lysosomes, and chromaffin granules. H(+)-ATPases are also found in plasma membranes of specialized cells, where they play roles in urinary acidification, bone resorption, and sperm maturation. Multiple subunits form H(+)-ATPases, with proteins of the V1 class hydrolyzing ATP for energy to transport H+, and proteins of the V0 class forming an integral membrane domain through which H+ is transported. ATP6V0E2 encodes an isoform of the H(+)-ATPase V0 e subunit, an essential proton pump component (Blake-Palmer et al., 2007 [PubMed 17350184]).[supplied by OMIM, Mar 2008] (NCBI Entrez Gene Database, 155066)

Genes (1):
- NRF1 (nuclear respiratory factor 1)

Link: http://www.ncbi.nlm.nih.gov/gene/155066
